Kinase: EPHA4 (EPH receptor A4)
Organism: Homo sapiens
Source: KEA3, PhosphoSitePlus 2021 library
Content: substrates from PhosphoSitePlus

Substrates (1):
EPHA4
